GO term: L-arginine catabolic process
Species: Schizosaccharomyces pombe
Database: Gene Ontology annotations
Description: The chemical reactions and pathways resulting in the breakdown of L-arginine.
Identifier: GO:0006527
Synonyms: arginine breakdown; arginine catabolism; arginine degradation
Parent terms: is a arginine metabolic process; is a amino acid catabolic process; is a proteinogenic amino acid catabolic process
Aspect: biological process
Evidence codes: IBA biological aspect of ancestor; IEA electronic annotation; IMP mutant phenotype

Genes annotated directly (3):
- aru1 (arginase Aru1): involved in, IMP PMID:20435771; IMP PMID:20460254; IEA
- car1 (arginase Car1): involved in, IMP PMID:20460254; IMP PMID:7985419; IEA
- car2 (ornithine transaminase Car2): involved in, IMP PMID:20460254; IBA
